GBD domain binding (GO:0032427)
Homo sapiens, miEAA, GO Annotations indirect mature

microRNAs (47):
- hsa-miR-1-3p
- hsa-miR-106b-5p
- hsa-miR-107
- hsa-miR-1207-3p
- hsa-miR-122b-3p
- hsa-miR-1297
- hsa-miR-133a-3p
- hsa-miR-133b
- hsa-miR-137-3p
- hsa-miR-185-5p
- hsa-miR-195-5p
- hsa-miR-204-5p
- hsa-miR-20a-3p
- hsa-miR-21-3p
- hsa-miR-21-5p
- hsa-miR-216a-5p
- hsa-miR-216b-3p
- hsa-miR-218-5p
- hsa-miR-224-5p
- hsa-miR-26a-5p
- hsa-miR-26b-5p
- hsa-miR-29a-3p
- hsa-miR-29b-3p
- hsa-miR-29c-3p
- hsa-miR-30c-5p
- hsa-miR-329-3p
- hsa-miR-330-3p
- hsa-miR-335-5p
- hsa-miR-362-3p
- hsa-miR-375-3p
- hsa-miR-3914
- hsa-miR-3941
- hsa-miR-4310
- hsa-miR-4465
- hsa-miR-484
- hsa-miR-5587-5p
- hsa-miR-5689
- hsa-miR-5697
- hsa-miR-603
- hsa-miR-608
- hsa-miR-6500-3p
- hsa-miR-6758-3p
- hsa-miR-6801-5p
- hsa-miR-7157-5p
- hsa-miR-7158-5p
- hsa-miR-8485
- hsa-miR-93-3p
